Epinastine H1-Antihistamine Action
Homo sapiens, PathWhiz, Enrichment Map gene sets

Identifier: PW062142

Genes (8):
GNAQ, GNB1, GNG2, HRH1, ITPR1, NFKB1, PLCB1, PRKCB
